Lysozymes, c-type (LYZ)
Homo sapiens, HGNC gene groups

Lysozymes, also known as muramidase or N-acetylmuramide glycanhydrolase, are glycoside hydrolases. These are enzymes ( EC 3.2.1.17 ) that damage bacterial cell walls by catalyzing hydrolysis of 1,4-beta-linkages between N-acetylmuramic acid and N-acetyl-D-glucosamine residues in a peptidoglycan and between N-acetyl-D-glucosamine residues in chitodextrins. Lysozyme is abundant in a number of secretions, such as tears, saliva, human milk, and mucus. It is also present in cytoplasmic granules of the macrophages and the polymorphonuclear neutrophils (PMNs). Large amounts of lysozyme can be found in egg white. C-type lysozymes are closely related to alpha-lactalbumin in sequence and structure, making them part of the same family. In humans, the lysozyme enzyme is encoded by the LYZ gene. References: PMID:21676251.

Identifier: HGNC group 1174
Parent terms: subgroup of Lysozymes (LY)

Members (9):
LALBA, LYZ, LYZL1, LYZL2, LYZL4, LYZL6, SPACA3, SPACA5, SPACA5B
